Organism: Schizosaccharomyces pombe
Source: Gene Ontology annotations
Aspect: cellular component
Evidence codes: IBA biological aspect of ancestor; IC inferred by curator; ISO sequence orthology

Genes annotated directly (3):
- bet1: part of, IC
- gos1: part of, ISO; IBA
- sft1: part of, IC

Genes annotated directly: part of, IBA (12):
fsv1, pep12, psy1, sec22, sec9, sed5, syb1, tlg1, tlg2, ufe1, use1, vsl1

Genes annotated directly: part of, IC; IBA (4):
bos1, ykt6, vti1, sec20

GO term: SNARE complex
A protein complex involved in membrane fusion; a stable ternary complex consisting of a four-helix bundle, usually formed from one R-SNARE and three Q-SNAREs with an ionic layer sandwiched between hydrophobic layers. One well-characterized example is the neuronal SNARE complex formed of synaptobrevin 2, syntaxin 1a, and SNAP-25.
Identifier: GO:0031201
Parent terms: is a membrane protein complex; part of cytoplasm
